slbo (slow border cells)
Drosophila melanogaster, TFLink, small-scale evidence

Targets (2):
- slbo (slow border cells): DNase I footprinting,inferred by curator [ORegAnno,REDfly]; PMID 20965965, 26578589, 1459454
- Yp1 (Yolk protein 1): DNase I footprinting,inferred by curator [ORegAnno,REDfly]; PMID 1547943, 7720712, 26578589, 20965965
